hsa-miR-758-3p
Homo sapiens, DIANA-TarBase v9

Targets supported by HITS-CLIP (364):
KLF7 MAPK1 COQ3 CCDC47 INTS6 CASK MDH1 PI4KB HOOK3 ARFGEF1 PCDH18 CPSF6 MYCBP2 ASNS SKIL TBC1D15 PPIG DCC KLHL7 NDRG4 APBB2 KTN1 RDH11 ZBTB21 ZNF207
NAV3 EPHA4 SLC17A5 ELP3 SUCLA2 EEF1A1 KIDINS220 RANBP2 ZCCHC14 SKI EPS15L1 AP3D1 ZHX1 KLHDC1 ARFGEF2 RAB11FIP2 RIMS2 SBNO2 USP8 ZFC3H1 FBXW5 ENSG00000284431 DNAJC6 ETF1 MON2
MARCHF6 FILIP1L ARMCX3 ZNF507 SLC38A1 JAK1 WDR3 PALM2AKAP2 RPS21 SASH1 AP3S1 MET NACA2 DNMBP KLHL9 MIER3 GRIK3 BTBD7 CPNE3 SOCS7 CAPRIN1 REV3L MAPK8 RSRC2 NRAS
ENSG00000269307 RNF128 UBE2O ZNF106 CDK13 CRKL HEBP1 SUGP2 VEZF1 LANCL1 TAOK1 RAD51C PRICKLE1 LRRC8A SOX2 HTR2A SYNM HMOX2 PAK1IP1 ARHGEF6 SYT4 HSPA4L SCAF8 SEC24B HAUS6
SPTBN1 ITGA2 FRS2 NBEA EPAS1 HS2ST1 TYRO3 FAR1 ENSG00000290315 LARP4 SF3B1 HSP90B1 PHYHIPL CALU SLITRK3 CYFIP1 SMG5 UBAP2L DLD BCKDK HOPX SENP6 LONP2 ST6GALNAC3 CC2D1B
SBDS AGGF1 LANCL3 ENDOD1 KALRN ARHGEF12 PLEKHA5 MKLN1 HSPA4 ZBTB33 BBX SEC23A HNRNPA3 PPP2CB LDHA HSPH1 FNBP1 NCAM2 ARL8B HNRNPA0 MAPKAP1 EMC2 DNAJC30 ENSG00000288711 BOD1L1
TNPO1 KDM3B ZNF438 LIPA PGRMC1 TTN MARF1 MDM2 IST1 JADE3 CACUL1 UBQLN4 TNKS2 MAP4K3 IPCEF1 NDUFA8 EFEMP1 ATG2B SYT13 KIT CAPZA1 SYNPO2 PPP2R3A PABPC1 CSNK1G1
SUFU KCNA6 CSE1L RPS6KB1 THOC2 BCL11B TSPYL5 PCLO PDZD4 DDX5 CAMSAP1 SETX KIF5A INTS5 EDARADD KPNA4 SYNPR MARK2 OTUD3 PDPK1 SYNE1 ADARB2 CEP15 SPRYD3 NT5C2
ENSG00000267699 SGSM3 TRMT61B TRAP1 NEDD4L TRAPPC9 MYL12B METTL3 MAP3K4 TMED10 MACF1 BUB3 ENSG00000273398 LATS1 SMAD4 POLR2M MNT QSER1 TIMP2 KIAA0319 LMO4 TENM3 ADCY2 BABAM1 ZFHX2
DOCK1 PHF3 TBCEL RAP1GDS1 MAP4K4 RAD54L2 SLC4A10 BRSK1 FRMD4A ERGIC2 DIP2C NXPH1 ENSG00000285000 PURB COQ6 KIF21A DENND4A EXOC2 ANK3 LUC7L3 WASHC3 NIPBL PAFAH1B1 AP4S1 GET3
TET2 TMEM62 TESPA1 UBE3B FCHO2 SESN3 FAT1 IPO9 UGP2 KBTBD2 SLC35F3 RYR2 RAB7A NDUFAF5 SRSF1 GPR88 PALLD FIP1L1 CPNE8 JAKMIP2 HSP90AB1 MAEL TM9SF4 PCNA YWHAB
LAMA4 UNC5D TRHDE ZNF121 ZBTB20 CACNA1A SUOX VDAC3 NFXL1 HHEX ANAPC5 RNF44 HELZ CHIC1 PTK2 NPC1 POLR3B AGTPBP1 ARHGEF10 GSPT1 RPL6 NUP188 IGF2R SLC39A1 CABYR
WDR47 ZMYM3 GLRX3 PAK1 DIP2A SDHA SLC4A7 CNOT8 PPP4C CCDC186 MYL12A ZNF638 DAG1 CDH10 COPS2 SMC1A KBTBD11-OT1 EIF3A AVL9 RSRC1 ZC3H13 ABLIM2 MFSD6 RMDN3 LMBRD2
CLASP1 ARID4B NUCKS1 CREBRF GTF2H5 UBE2K EPB41 CBX5 KPNB1 MED14 MAP1B SUGP1 ENSG00000285779 TM9SF3 SURF4 NCOA6 DOCK4 FEZ1 ANO10 NR1D2 WDR74 SRSF4 C2CD2 NBAS ZSCAN21
SLMAP CSNK2A3 TTLL7 RCAN1 ETFDH PDE10A GFPT1 PHIP CCDC91 TRIM39 CNOT6L MTMR4 ACSL1 LIFR

Targets supported by Luciferase Reporter Assay, qPCR (2):
- TLR7 (toll like receptor 7)
- TLR3 (toll like receptor 3)
